Set: GOBP_REGULATION_OF_TERMINATION_OF_DNA_TEMPLATED_TRANSCRIPTION
Species: Homo sapiens
Database: MSigDB 2026.2.Hs, GO biological process
Description: regulation of termination of DNA-templated transcription
Exact source: GO:0031554

Members (7):
PPP1CA PPP1R10 PRR3 SCAF4 SCAF8 SETX WNK1
